Organism: Mus musculus
Source: MSigDB 2026.2.Mm, Mammalian Phenotype Ontology

Members (21):
Aebp1 Afap1 Bcl2l11 Bmf Bsx Ccne1 Cd44 Erbb3 Igfbp7 Il6 Il6st Lbh Lif Mfge8 Mrtfa Nos2 Plg Ptprf Rln1 Timp3 Xdh

Gene set: MP_ABNORMAL_INVOLUTION_OF_THE_MAMMARY_GLAND
anomaly in the process during which mammary glands suspend milk protein production, the mammary alveolar structures collapse and secretory epithelial cells are lost
Exact source: MP:0006271
